# HIST2H2BE (H2B clustered histone 21)

Organism: Homo sapiens
Source: RegNetwork

Targets (18):
AKT1, ATF2, BRD7, DYRK2, GADD45A, HIRA, HIRIP3, HSPD1, KPNA1, LALBA, NAP1L4, PTMA, RCC1, SAP30, TBL1X, TBL1XR1, TGM2, TNPO1
